# retinal telangiectasia

Organism: Caenorhabditis elegans
Source: Alliance of Genome Resources disease annotations
Evidence codes: IEA electronic annotation

A group of rare, idiopathic, congenital retinal vascular anomalies affecting the retinal capillaries. It is characterized by dilation and tortuosity of retinal vessels and formation of multiple aneurysms, with different degrees of leakage and exudates emanating from the blood vessels.

Associated genes (4):
- ver-4 (Tyrosine-protein kinase receptor ver-4): marker via orthology, IEA based on KDR (Hsa)
- ver-3 (Tyrosine-protein kinase receptor ver-3): marker via orthology, IEA based on KDR (Hsa)
- ver-1 (Protein ver-1): marker via orthology, IEA based on KDR (Hsa)
- crb-1 (uncharacterized protein): implicated via orthology, IEA based on Crb1 (Rno)

Identifier: DOID:7736
Synonyms: retinal telangiectases; retinal telangiectasis
Parent terms: is a telangiectasis; is a retinal vascular disease
